Organism: Homo sapiens
Source: miEAA, miRTarBase mature

microRNAs (69):
hsa-let-7a-3p, hsa-let-7b-3p, hsa-let-7f-1-3p, hsa-miR-106a-5p, hsa-miR-106b-5p, hsa-miR-130a-3p, hsa-miR-130b-3p, hsa-miR-1468-3p, hsa-miR-155-5p, hsa-miR-17-3p, hsa-miR-17-5p, hsa-miR-196a-3p, hsa-miR-19a-3p, hsa-miR-19b-3p, hsa-miR-20a-5p, hsa-miR-20b-5p, hsa-miR-2909, hsa-miR-29a-3p, hsa-miR-300, hsa-miR-301a-3p, hsa-miR-301b-3p, hsa-miR-32-3p, hsa-miR-335-5p, hsa-miR-3609, hsa-miR-3666,
hsa-miR-381-3p, hsa-miR-4278, hsa-miR-4282, hsa-miR-4295, hsa-miR-4325, hsa-miR-4418, hsa-miR-4443, hsa-miR-4524b-3p, hsa-miR-454-3p, hsa-miR-4666a-3p, hsa-miR-4684-3p, hsa-miR-4688, hsa-miR-4796-3p, hsa-miR-509-3-5p, hsa-miR-509-5p, hsa-miR-519a-3p, hsa-miR-519b-3p, hsa-miR-519c-3p, hsa-miR-519d-3p, hsa-miR-526b-3p, hsa-miR-548ah-5p, hsa-miR-548aj-5p, hsa-miR-548aw, hsa-miR-548f-5p, hsa-miR-548g-5p,
hsa-miR-548x-5p, hsa-miR-6085, hsa-miR-648, hsa-miR-6507-5p, hsa-miR-6513-3p, hsa-miR-6515-5p, hsa-miR-6743-5p, hsa-miR-6789-5p, hsa-miR-6813-5p, hsa-miR-6824-5p, hsa-miR-6894-5p, hsa-miR-7154-3p, hsa-miR-765, hsa-miR-766-5p, hsa-miR-7702, hsa-miR-7703, hsa-miR-9-5p, hsa-miR-93-5p, hsa-miR-98-3p

microRNA set: HBP1
